Organism: Rattus norvegicus
Source: Alliance of Genome Resources disease annotations
Evidence codes: IEA electronic annotation

Associated genes (1):
- Nfu1 (NFU1 iron-sulfur cluster scaffold): implicated via orthology, IEA based on NFU1 (Hsa), NFU1 (Sce), nfu-1 (Cel)

Disease: multiple mitochondrial dysfunctions syndrome 1
A multiple mitochondrial dysfunctions syndrome that is characterized by weakness, respiratory failure, lack of neurologic development, lactic acidosis, and early death, and has material basis in autosomal recessive inheritance of homozygous or compound heterozygous mutation in the NFU1 iron-sulfur cluster scaffold gene on chromosome 2p13.
Identifier: DOID:0080133
Synonyms: MMDS1; NFU1 deficiency; NFU1-related condition
Parent terms: is a autosomal recessive disease; is a multiple mitochondrial dysfunctions syndrome
